Organism: Homo sapiens
Source: DSigDB
Evidence: text mining of abstracts

Genes named with it (19):
- ABCG2 (ATP binding cassette subfamily G member 2 (JR blood group)): PMID 24196382, 24196382, 24332840, 24332840, 24332840
- ABO (ABO, alpha 1-3-N-acetylgalactosaminyltransferase and alpha 1-3-galactosyltransferase): PMID 23925819, 22169996, 23383319, 24652513, 24002874
- ALB (albumin): PMID 24987822, 24704719, 24704719, 24884400, 24099469, 24091113
- BOC (BOC cell adhesion associated, oncogene regulated): PMID 24650691, 22904616, 24796757, 23524130, 24032626, 24691835
- CDT1 (chromatin licensing and DNA replication factor 1): PMID 23805358, 22954756, 24196382, 24196382, 24196382, 24127648
- CYGB (cytoglobin): PMID 24063902, 23137766, 23553423, 22515133, 23817323, 22951253
- F9 (coagulation factor IX): PMID 23188750, 22278112, 22138301, 22296568, 22708298, 23180937
- HBB (hemoglobin subunit beta): PMID 24486089, 24818763, 21246582, 23861088, 24720679, 24929144
- HLP (hyperkeratosis lenticularis perstans): PMID 23884060, 23925819, 24091114, 24127648, 23553423, 24817413
- IFNA1 (interferon alpha 1): PMID 24636306, 21250869, 21742299, 23239274, 22169996, 20714009
- IFNA17 (interferon alpha 17): PMID 22156853, 23939241, 22222799, 22303600, 23330266, 22400430
- IFNL3 (interferon lambda 3): PMID 23321318, 22568142, 22303600, 24081655, 22695478, 20648473
- NFKBIL1 (NFKB inhibitor like 1): PMID 22902721, 22902721, 24280292, 24332840, 23703578
- POLD3 (DNA polymerase delta 3, accessory subunit): PMID 23994188, 24901821, 23896953, 24597691, 22195237, 23152524
- PPIA (peptidylprolyl isomerase A): PMID 22403588, 22169996, 23453230, 22485076, 24266912, 21087349
- PPP2R3B (protein phosphatase 2 regulatory subunit B''beta): PMID 20375406, 21696308, 23734933, 22951253, 24382638
- PR@: PMID 23503406, 21696307, 23801602, 22889114, 24074708
- TPR (translocated promoter region, nuclear basket protein): PMID 23503406, 24886541, 23801602, 22889114, 24074708
- TRAPPC9 (trafficking protein particle complex subunit 9): PMID 25072384, 24984340, 24201995, 22212569, 23149155, 22941516

Compound: Telaprevir
